Gene list: regulation of oviposition (GO:0046662)
Species: Caenorhabditis elegans
Database: WormEnrichr library GO Biological Process GeneRIF Predicted zscore
Set type: genes predicted for the term from their co-expression with genes already linked to it

Genes (200):
aat-5, abts-3, aex-3, arrd-17, arrd-6, atgp-1, atln-2, B0198.3, bam-2, bug-1, C03H5.6, C26D10.6, cab-1, cah-6, cal-4, camt-1, ccb-1, cdk-14, cdka-1, ceh-18, cest-19, cfi-1, cha-1, ckk-1, ckr-2,
clh-2, clip-1, cmk-1, cpna-5, ctbp-1, daf-5, dgk-1, dgk-3, dgk-5, DH11.5, dlk-1, dmsr-1, dmsr-8, dop-1, dop-2, dop-5, dyc-1, dyn-1, eat-4, egl-10, egl-19, egl-2, egl-8, exc-7, F10E7.9,
F21D12.3, F28E10.1, F32B5.7, F54E4.3, F54G2.1, fmil-1, frm-3, frm-8, gar-2, gbb-1, gbb-2, gfrl-1, glb-24, glb-25, glc-3, gpa-7, gpcp-1, H01G02.3, H10E21.5, H11E01.3, hda-4, hif-1, hlh-30, ida-1, ilcr-1,
inx-1, jip-1, jnk-1, jph-1, K05F1.6, K09E9.4, K09F5.6, kcc-2, kcnl-1, kin-1, kin-2, kin-29, klp-4, kvs-3, lad-2, lec-3, lev-10, lgc-39, lgc-50, lim-9, lin-14, lin-2, lin-59, madd-4, marc-5,
mef-2, mfsd-6, mgl-2, mgl-3, mig-39, mpz-1, nca-2, ncs-2, ncx-2, ncx-4, nep-11, nep-2, nep-21, nep-26, nhr-1, nhr-40, nhr-88, nlg-1, nlp-14, nlp-8, nrsn-1, nrx-1, nssp-70, olrn-1, pde-1,
pde-3, pde-4, pde-6, pef-1, pitp-1, plc-1, pll-1, plx-2, prhg-1, ptl-1, ptp-1, ptp-3, qui-1, rab-3, rbf-1, rgs-6, rhgf-1, rig-6, rimb-1, rpy-1, sad-1, saeg-1, seb-3, shl-1, sipa-1,
slo-1, slo-2, sma-9, spv-1, syd-1, T12A7.2, T13H5.1, T23F2.2, T28D6.4, T28D6.5, tax-6, tbc-16, tmc-1, tom-1, tpa-1, trk-1, trp-2, twk-2, unc-1, unc-10, unc-103, unc-104, unc-13, unc-14, unc-18,
unc-2, unc-36, unc-41, unc-43, unc-44, unc-49, unc-53, unc-58, unc-64, unc-7, unc-70, unc-73, unc-77, unc-79, unc-80, unc-9, VM106R.1, W05H12.1, xbx-5, Y54G2A.26, Y64G10A.7, ZC581.9, zfh-2, ZK265.7, zoo-1
